Organism: Homo sapiens
Source: Harmonizome dataset CCLE Cell Line Gene Mutation Profiles
Set type: cell line
Association: gene-cell line associations by mutation of gene in cell line
Measurement: gene mutation by hybrid capture sequencing

Genes (102):
- ABL1 (ABL proto-oncogene 1, non-receptor tyrosine kinase)
- ADAM17 (ADAM metallopeptidase domain 17)
- ADAM28 (ADAM metallopeptidase domain 28)
- ADAM32 (ADAM metallopeptidase domain 32)
- ADGRG4 (adhesion G protein-coupled receptor G4)
- ADHFE1 (alcohol dehydrogenase iron containing 1)
- AKAP12 (A-kinase anchoring protein 12)
- AKAP9 (A-kinase anchoring protein 9)
- ALPK1 (alpha kinase 1)
- ALS2 (alsin Rho guanine nucleotide exchange factor ALS2)
- ARHGAP29 (Rho GTPase activating protein 29)
- ASPH (aspartate beta-hydroxylase)
- BCR (BCR activator of RhoGEF and GTPase)
- BMP4 (bone morphogenetic protein 4)
- CACNA1F (calcium voltage-gated channel subunit alpha1 F)
- CACNB2 (calcium voltage-gated channel auxiliary subunit beta 2)
- CDC7 (cell division cycle 7)
- CEP43 (centrosomal protein 43)
- CHD1 (chromodomain helicase DNA binding protein 1)
- CHD8 (chromodomain helicase DNA binding protein 8)
- CHEK1 (checkpoint kinase 1)
- CLTCL1 (clathrin heavy chain like 1)
- CNTN6 (contactin 6)
- COQ8A (coenzyme Q8A)
- CUBN (cubilin)
- DGKB (diacylglycerol kinase beta)
- EDN1 (endothelin 1)
- EHBP1 (EH domain binding protein 1)
- EIF4A2 (eukaryotic translation initiation factor 4A2)
- EP300 (EP300 lysine acetyltransferase)
- EPHA4 (EPH receptor A4)
- EPHA5 (EPH receptor A5)
- EPHA6 (EPH receptor A6)
- EPHA8 (EPH receptor A8)
- EPHB6 (EPH receptor B6)
- ETV1 (ETS variant transcription factor 1)
- FBLN5 (fibulin 5)
- FBN2 (fibrillin 2)
- FGF20 (fibroblast growth factor 20)
- FKBP1A (FKBP prolyl isomerase 1A)
- FLI1 (Fli-1 proto-oncogene, ETS transcription factor)
- FLNB (filamin B)
- FOXP1 (forkhead box P1)
- FSCB (fibrous sheath CABYR binding protein)
- GLI1 (GLI family zinc finger 1)
- GRIA3 (glutamate ionotropic receptor AMPA type subunit 3)
- GUCY2C (guanylate cyclase 2C)
- GUCY2F (guanylate cyclase 2F, retinal)
- HDAC4 (histone deacetylase 4)
- ILK (integrin linked kinase)
- ITPR2 (inositol 1,4,5-trisphosphate receptor type 2)
- KLK7 (kallikrein related peptidase 7)
- MAML3 (mastermind like transcriptional coactivator 3)
- MAP3K1 (mitogen-activated protein kinase kinase kinase 1)
- MAP3K13 (mitogen-activated protein kinase kinase kinase 13)
- MAP3K14 (mitogen-activated protein kinase kinase kinase 14)
- MN1 (MN1 proto-oncogene, transcriptional regulator)
- MSH3 (mutS homolog 3)
- NCAM1 (neural cell adhesion molecule 1)
- NCOA3 (nuclear receptor coactivator 3)
- NOS3 (nitric oxide synthase 3)
- NR1H2 (nuclear receptor subfamily 1 group H member 2)
- OBSCN (obscurin, cytoskeletal calmodulin and titin-interacting RhoGEF)
- PARP9 (poly(ADP-ribose) polymerase family member 9)
- PAX3 (paired box 3)
- PAX5 (paired box 5)
- PCDH15 (protocadherin related 15)
- PDGFRA (platelet derived growth factor receptor alpha)
- PER1 (period circadian regulator 1)
- PIK3C2G (phosphatidylinositol-4-phosphate 3-kinase catalytic subunit type 2 gamma)
- PIK3R4 (phosphoinositide-3-kinase regulatory subunit 4)
- PRKAA2 (protein kinase AMP-activated catalytic subunit alpha 2)
- PRKCA (protein kinase C alpha)
- PRKCD (protein kinase C delta)
- PRKDC (protein kinase, DNA-activated, catalytic subunit)
- RARG (retinoic acid receptor gamma)
- RBL1 (RB transcriptional corepressor like 1)
- RECQL4 (RecQ like helicase 4)
- ROBO1 (roundabout guidance receptor 1)
- SMURF2 (SMAD specific E3 ubiquitin protein ligase 2)
- SORL1 (sortilin related receptor 1)
- SOS1 (SOS Ras/Rac guanine nucleotide exchange factor 1)
- STAT5A (signal transducer and activator of transcription 5A)
- STK31 (serine/threonine kinase 31)
- STRADB (STE20 related adaptor beta)
- TEC (tec protein tyrosine kinase)
- TLK1 (tousled like kinase 1)
- TMEM123 (transmembrane protein 123)
- TNRC6B (trinucleotide repeat containing adaptor 6B)
- TP53 (tumor protein p53)
- TP63 (tumor protein p63)
- TPM3 (tropomyosin 3)
- TPO (thyroid peroxidase)
- TPR (translocated promoter region, nuclear basket protein)
- TRAF2 (TNF receptor associated factor 2)
- TSSK4 (testis specific serine kinase 4)
- TTK (TTK protein kinase)
- TTN (titin)
- UBE3B (ubiquitin protein ligase E3B)
- URB2 (URB2 ribosome biogenesis homolog)
- VEGFC (vascular endothelial growth factor C)
- VPS13B (vacuolar protein sorting 13 homolog B)

Gene list: HCC2157
disease: primary ductal carcinoma (Cell Line Ontology, CLO_0003650)
